# intermediate stratum of m2ADL

Organism: Mus musculus (genes given as human orthologs)
Source: Harmonizome dataset Allen Brain Atlas Adult Mouse Brain Tissue Gene Expression Profiles
Set type: tissue
Association: gene-tissue associations by differential expression of gene across tissues
Measurement: gene expression by in situ hybridization

High expression (407):
PCDHGB3 HAUS6 ABRAXAS1 CECR2 BTNL9 CRYGD IFNA4 ASGR2 ATPSCKMT MAPKAPK3 NUP35 KIZ CD80 SLC37A4 CIP2A WBP2NL RRAS C19orf38 PPIL4 RPE65 CSF2RA NR0B2 MCF2 CTDSPL WDFY1
OR8I2 PTPRN2 AP1S2 SETD4 SETX IL2RA RMDN1 SHROOM4 OXLD1 NINL FAM3B WNT5B PRKAG3 CLPB EPHB1 ADGRG6 PRORP LY9 PAQR5 CORO6 RPAIN CFAP184 TRIM6-TRIM34 C12orf56 DHX35
DTL ZFP28 GBP2 FBXL17 RBM39 OR51D1 SPIC CITED1 TRPV6 SARS2 GIN1 HAS3 WDFY2 TTLL10 FAM221B PRR16 STK24 NCF4 TXNDC8 SLC47A1 GPR176 SPARCL1 DENND4B WDR44 GULP1
ZNF169 VSIG10L KCNAB3 RLIG1 SEMA3F PEDS1 STBD1 FAM120C CEP128 PDCD2L KRT16 FLII ZIC3 GLB1 CEP170 MED1 SUN3 HCN1 SLC45A4 CCDC17 GKAP1 BFSP1 MMP27 OPTC EIF2B1
PCDHB5 CASP4 COL4A6 SYMPK ZDHHC12 HJURP APC NEK3 NPHS1 USP18 SEMA7A SLC35E1 MMP20 IFT43 RNASE12 SLC6A20 PIGN SH3BP2 GLDN IKZF5 RALGAPA2 RGS9BP TRIM37 WASHC4 SMC2
ANXA1 BMP5 MRC2 S100A13 FAM151B CDAN1 CHRNA7 PALLD NID1 TMEM94 TCEANC2 MIEF2 PHTF1 SGO1 ITPR2 ITGA2 APOH TTN XAF1 MMP10 LYPD6B MAP3K6 TMEM212 ANKRD44 GLYAT
WRN CKAP4 C4orf36 CSRP3 ADAM30 MFNG KRT222 GOT1 KCNMB2 CRLS1 NID2 C1orf185 PARP10 OR4B1 SPATA22 PRAM1 CATSPERB SPECC1 CDK2AP2 ADAMTSL3 PAQR7 CNOT6 GPR15 LRRC19 SLC39A7
BNC2 ACSF3 CCDC126 BMP2 VIRMA PLXDC1 THEM5 SLC12A3 ZNF627 THNSL1 RMP64 ZNF667 SACK1C RAD23A CAD RPP25 RBM27 PAIP1 POLG2 HAGHL ACSBG1 LIPK CFAP119 MON1A HUS1
FAM227B VWA8 GNAT1 COCH PIK3R3 LRRFIP1 TMEM64 WNT6 H2BW2 PPP1R35 UGT2A2 CEP162 PTPN21 ASB12 CYB5R2 C3AR1 TMPRSS11F UTP11 PRDM11 PHF8 RECQL H2BC18 WDPCP PLEKHM2 IP6K3
L3MBTL4 EDNRA EPG5 UPP1 ZNF473 MOB2 JMY ABCF2 COL24A1 RHOH GFOD2 ZNF692 CD93 MAD2L1 LRRC3C WDSUB1 OR13D1 CYTH3 ASB10 SCRT2 CNTN6 CCDC51 MTMR7 C6orf118 PYGM
CBFB PIP4P2 NECTIN4 TBPL2 ABRACL GATA4 DNAJA2 TMEM126B STAC2 PLEKHA8 MAPK10 TSTD1 COL1A1 PTPRM KLHL6 LYSET HNRNPM HEPACAM C8G CARS1 ZNF471 KCNJ1 TENT5D ZNF397 SOX14
PREPL PARP12 GAPT ANK1 UNKL ZNF526 VGLL1 CATSPERG FHIP2B EYA3 PAQR8 FUT9 FITM2 FABP4 KCTD19 DPT PABPC1L ADAD1 BCLAF3 LRIG3 B2M OR4K2 NUDT2 KITLG EDEM3
DCAF15 AIP OTOA ARK2N JAZF1 LTBP4 TERF2IP GAS2 CARD11 SIRT1 TLL1 PFN4 ZNF174 PARP14 PLXNA1 MIPOL1 MRPL3 TUFT1 MYO1E PNLIP GABRG2 INTS6L RNASE10 RNF111 NCBP3
TIMM9 IQCF5 ARHGAP5 NEDD9 NRL C8orf76 FILIP1L PRX CST5 COMMD1 MAGEE2 PAX5 CERS1 KIRREL3 MGP NFATC2 EFCAB9 IQGAP3 KLHDC7A MBD5 MEGF11 PLIN5 SLC29A2 ELP4 CCDC121
CBR4 GAREM2 SLC6A12 KLF14 LYRM1 CPEB2 SCRT1 MYO1F DSCAM SPAST COPG1 ARSI MMP21 AOC2 TAS2R31 LY6G6D SMIM7 OSBPL1A KNL1 GPAA1 NDUFS1 FSTL3 GDPD1 LRRC38 NUP42
OLR1 TMX3 ADAM20 C1orf50 ZNF398 IFT122 DTNB CKMT2 CKAP5 UFM1 USP35 VEGFA INCA1 IL18R1 SFTPD MCMDC2 TRIT1 TRMT44 VWCE PCSK6 LLGL1 RAD9A ABCA1 GLB1L2 GPR65
ZNF426 SDHAF3 NR1D2 SHROOM2 FNTB RHBDL2 EIF4E

Low expression (342):
FAM53A, MANSC4, PLIN1, MYL6B, GSX2, NOS2, ACMSD, BPIFB1, ARPC5, SFT2D2, INIP, NEURL2, LAT2, GSTM1, OTOR, C10orf62, DLGAP5, FANK1, ADAM11, YBX1, HARS2, AXIN2, CNOT6L, SHISA2, METTL18,
SH3RF3, WDR27, TLR1, KRT84, POC1A, ARF6, TARM1, CMPK1, C20orf173, ZCCHC9, VPS4A, MCM4, LRRC55, DLGAP3, LMO7, RMND5B, HACD4, NUCB2, UFSP1, RIOK1, TNFRSF8, GRHL1, CCT6B, MFSD2B, WDR86,
FOXR1, HAUS1, MCTS1, SPCS2, HTR7, ADAMTS6, C19orf67, ACSS3, CDC20, GET4, B3GALNT1, EPPIN, KPRP, ALKBH8, TRAM2, EFL1, FANCG, GALNT7, WNT16, TRPM1, PTS, CD5L, TERF2, UTP25, PSAPL1,
XIRP2, OBSCN, MYCL, ILKAP, PRPF40B, PKP4, MNX1, DDX3Y, PPIL1, NANOG, CFAP68, CETN3, AGPAT2, MAGEB1, MAP3K21, SLC51B, ARHGEF16, RIIAD1, SLC35B3, ABHD17C, IL6R, EXOC7, GEMIN5, COQ8B, TAAR6,
THRB, MACO1, TYRP1, SRBD1, RNF121, FGF3, CASTOR1, GTF3C5, SLC25A32, SDK2, MACIR, ZNF879, CCDC178, CIMIP4, ATP11B, CNOT1, CPLANE2, PARD3, EQTN, PKD1L2, PHF21B, TSSK4, SLC75A1, NT5DC2, RBM4B,
ENTREP1, FXYD1, OR4Q3, GABPB2, NMT2, PPM1M, ABHD12B, EIF4EBP3, KLHL15, ADAMTS18, USP51, TMEM237, VMA22, PTGER3, BHLHA15, FBXO42, BCL2L12, POC1B, INSL6, PELI1, ZFP3, IFT70A, DAZ2, PPFIA2, REG1A,
RIOX2, RALGPS2, CCDC134, AUNIP, PALB2, LOC101929327, CCDC54, ZBTB21, AKR1B10, TWIST2, TM7SF2, NIPSNAP3A, EBPL, SHMT1, MR1, FOXF1, IZUMO1R, CD300LB, MAP9, NUMBL, SETDB2, TMEM248, OR2T6, FMO1, CLEC4G,
HTR3A, MTHFR, PTBP3, PLEK, PLAC8, SRPX, OR4C45, CCL1, ACTN4, ADGRG4, LARP1, C22orf23, UNG, COQ10B, TEX36, EXTL1, PAICS, B3GNT7, CXCR4, AMACR, PKN2, PRAP1, SOCS3, ISY1-RAB43, SPATA13,
VWA5A, THPO, ACRV1, GRAP2, FARS2, TMEM181, C5AR2, ARPC2, DEPDC7, ORMDL3, PGPEP1L, BAIAP2L2, TMEM247, ARL15, C1orf35, RNPEPL1, SPTB, YES1, CCDC117, HSF2, BRIP1, ZSCAN12, CNOT8, EPCAM, NALCN,
NANS, CR2, ULBP1, COP1, GPX6, SELE, TRPM6, STKLD1, MYH3, CACNB1, CAMK1G, C1orf53, DNAJA4, CLEC4D, AZIN1, DEFB116, PEBP4, GPRIN2, NXN, CYP2C18, WIF1, CKAP2L, TTC12, TAF12, ARHGEF28,
BMP1, SPATA24, CXCL17, DCXR, BACE2, FCF1, CSNK1G3, MFRP, ESR2, CFAP52, LIN9, CCDC185, FGF4, CTNND1, SWSAP1, MOV10L1, AQR, JPT2, CD226, ZNF446, RAPGEF6, RNF169, SURF4, SERTAD2, ARTN,
LOC100129924, AHSG, NECTIN3, CPSF4L, MYADM, OSGIN1, BPIFC, SLA2, WDFY4, TNN, GJA8, FGD2, ZNF865, XPC, FHAD1, PPP1CA, ACSL4, ARHGAP25, MMS19, SIDT1, GPR35, SLC10A1, VPS54, SSC4D, TSEN34,
ELOF1, KAT7, ACAP2, KLHDC8B, TAS1R1, SIM1, PRPF4, ANTXR1, FDXACB1, CCDC57, AAR2, RAG1, EMILIN2, ZNF513, ZXDC, KLHL3, FRAS1, ZNF384, GAS2L3, PGAP1, CYP24A1, DDIT4L, ELF4, KLHL26, NADSYN1,
EMCN, ERCC6L, TPH2, SLC30A4, CRH, CWC15, XRN1, SLC25A35, MRPS23, ITGAM, KRT17, RFC3, TTC38, KCNE4, BNIP2, ELAVL1, OR4D6
